glycogen phosphorylase activity
Gallus gallus, Gene Ontology annotations

Catalysis of the reaction: glycogen + phosphate = maltodextrin + alpha-D-glucose 1-phosphate.

Identifier: GO:0008184
Parent terms: is a 1,4-alpha-oligoglucan phosphorylase activity
Aspect: molecular function
Evidence codes: IBA biological aspect of ancestor; IEA electronic annotation

Genes annotated directly (2):
- PYGL (phosphorylase, glycogen, liver): enables, IEA; IBA
- PYGB (phosphorylase, glycogen; brain): enables, IEA; IBA
